Transcription factor: ZNF563 (zinc finger protein 563)
Species: Homo sapiens
Database: ChEA3 tissue library, lung
Content: genes co-expressed with the factor in samples of this tissue

Co-expressed genes (300):
ZNF490, AC006335.11, FABP2, PRSS40A, FHIT, AC110926.4, ZNF675, RP4-756H11.5, ZNF394, PIGH, CYP2B6, GABPB1, MRO, RP11-546B8.5, RPS6P20, GRM7, KBTBD12, HMGB1P45, ARSG, EIF5AP2, FGD5P1, PDK3, ZNF816, SCIMP, EIF4E,
C3orf62, RHOH, ZMYM5, ZNF250, MLIP, RP11-305B6.1, CMC2, EIF3FP3, MICOS10, ACBD7, RPL17P50, RP11-771F20.1, HAMP, LAMTOR4, HRG, CINP, EIF4A1P4, CD40LG, CTC-539A10.7, ARSK, STRC, A1BG, ZNF350, RP11-465N4.2, RP5-994D16.12,
ZNF430, AC005086.2, CYP20A1, QTMAN, RP11-515E23.1, CRLF3, TCF23, CH17-472G23.2, CLNK, AC013399.3, RPL21P112, ZFP82, GNAI3, CCDC90B, BCL2L14, AC004953.1, TERF2IP, ZDHHC24, FGF9, ZNF497, ZNF426, RPL21P131, MMAA, RNASEK, RCVRN,
RP4-592A1.2, SLC7A9, FRG1HP, F2RL3, TMEM14B, MTF2, RP11-151F5.2, APBA3, RP11-203F10.6, TMEM14DP, EEF1A1P7, LYRM2, CNBD2, FAM153CP, TCAF2, SLC25A53, RP11-583F2.1, TBC1D27P, RP11-162A23.5, CFL1, SMARCE1P1, SLC24A2, AC008132.13, C2orf92, PRR19,
SS18L2, IRAK1BP1, C9orf78, RPS2P24, RP11-183G22.1, GSTM4, PHKG1, MYL12A, RP11-290L7.5, TMEM191C, ZNF136, IARS2P1, SDR42E2, RPL32P26, JHY, FBXO24, COMMD10, SYNPO2L, PEX2, SPRYD3, GPR82, CLK3, ZNF773, RP11-19G24.1, NMUR1,
CHRM5, GSTT4, ZNF99, GTF2IP7, BLOC1S5, ZNF766, AGXT, LY9, USP29, RP11-701I24.1, GOLGA2P11, AC007016.3, NANOG, RP11-226E21.4, ZNF564, HUS1, TMEM106A, FRA10AC1, C5AR2, AS3MT, SIGLEC8, HYCC2, SCNM1, TRAJ35, AL049794.1,
BCAS4, PAAF1, AC008565.1, CASP6, CCDC28A, RP11-572P18.1, SWSAP1, CCDC27, AC073065.3, HYAL4, PTPN2, KCNK6, PINLYP, GNB1L, SIRT2, OR7D2, MIF4GD, CFAP68, COQ10B, ABHD12B, TNFRSF9, RP11-294O2.1, RP11-104C4.6, CFAP107, ZNF396,
NPAT, CTD-2521M24.4, KCNG4, ASZ1, HSPA8P18, MLANA, SLFN12L, ARPC2, RP3-499B10.3, SSTR2, TMIGD2, TMEM266, ZNF616, NSMCE3, PIWIL3, EEF1A1P22, CLEC2B, KIR3DX1, PKNOX1, DNM1P46, STARD3NL, TNFSF14, C2orf78, RAB33B, INGX,
CA6, PPP3CC, LRRD1, CTC-281F24.3, RPL5P26, CYTIP, SLC13A5, NTAN1, HELB, RINL, PDE6A, FAM182B, ZNF555, ANGPT4, OR5M2P, ZNF665, ZNF200, UBE2L6, ZNF568, TMSB4XP4, DNAJC5B, MORN3, FRMPD1, RP11-440E5.1, SLC30A2,
CREBRF, CFAP92, DPH6, RP1-276J11.2, HTR3B, C12orf43, TPK1, MYCBPAP, ZNF684, RNF157, SLC7A5P2, CNEP1R1, RALBP1, LRTOMT, HOGA1, RAC1P2, ZNF585A, CRYBB2P1, RP11-483G21.3, LETM2, FAM153B, MTND1P15, PTGR2, LBHD1, SKP1,
AOC4P, RASGRP3, RPL31P35, RP11-490K7.1, RNFT1, OSTF1, GS1-124K5.12, NPM1P39, ZNF543, RP11-705C15.2, CHRNE, FER1L5, IGHVII-30-43, UBE2D4, CD96, RP11-434D12.1, IZUMO2, ZNF835, GUSBP5, ZNF571, RP11-319C21.1, ARL11, MAP1LC3B2, RBM48, RP11-927P21.7,
RP11-61L23.2, KLHL28, PLEKHD1, ATP1B3P1, ASB8, SNAPC1, CHRNB3, MCPH1, AC007389.2, FUT8, NPM1P33, CREG2, FAHD2CP, LSM10, ZFHX4, RP11-366L18.1, ALOX5AP, TIMM8B, PHAX, CTA-326K9.1, CTD-2021K4.1, C16orf82, ST13P5, AC013404.1, PPP5D1P
